Organism: Homo sapiens
Source: miEAA, miRTarBase mature

microRNAs (2):
hsa-miR-615-3p, hsa-miR-16-5p

microRNA set: TBP
